GO term: peptidyl-proline 3-dioxygenase activity
Species: Homo sapiens
Database: Gene Ontology annotations
Description: Catalysis of the reaction: peptidyl L-proline + 2-oxoglutarate + O2 = peptidyl trans-3-hydroxy-L-proline + succinate + CO2.
Identifier: GO:0031544
Parent terms: is a peptidyl-proline dioxygenase activity
Child terms with annotated genes: procollagen-proline 3-dioxygenase activity (3)
Aspect: molecular function
Evidence codes: EXP inferred from experiment; IDA direct assay

Genes annotated directly (1):
- OGFOD1 (2-oxoglutarate and iron dependent oxygenase domain containing 1): enables, EXP PMID:24550447; EXP PMID:24550462; IDA PMID:24550462

Further genes annotated to more specific terms (3):
- P3H1 (prolyl 3-hydroxylase 1)
- P3H2 (prolyl 3-hydroxylase 2)
- P3H3 (prolyl 3-hydroxylase 3)
